Compound: PD089119
Species: Homo sapiens
Database: Probes & Drugs

Targets (11):
- ADORA1 (adenosine A1 receptor): biochemical pActivity 7.14
- ADORA3 (adenosine A3 receptor): cellular pActivity 6.69
- RORC (RAR related orphan receptor C): biochemical pActivity 4.9
- IMPA1 (inositol monophosphatase 1): biochemical pActivity 4.85
- HTT (huntingtin): biochemical pActivity 5.4
- LMNA (lamin A/C): biochemical pActivity 4.9
- ADORA2A (adenosine A2a receptor): biochemical pActivity 5.79
- ALDH1A1 (aldehyde dehydrogenase 1 family member A1): biochemical pActivity 4.5
- NPSR1 (neuropeptide S receptor 1): biochemical pActivity 5.5
- FTL (ferritin light chain): biochemical pActivity 4.55
- ADORA2B (adenosine A2b receptor): cellular pActivity 6.41
